Organism: Homo sapiens
Source: GTRD 20.06 (part 1 of 4)
Method: at least one ChIP-seq meta-cluster of the factor in the promoter, -1000 to +100 bp from the transcription start site

Bound genes (9801):
A1BG-AS1, AAAS, AADAT, AAK1, AAMDC, AAMP, AAR2, AARS1P1, AARS2, AARSD1, AATF, ABAT, ABCA11P, ABCA2, ABCA3, ABCA4, ABCA5, ABCA8, ABCB4, ABCB7, ABCB9, ABCC1, ABCC10, ABCC12, ABCC3,
ABCC8, ABCD3, ABCD4, ABCF2, ABHD1, ABHD12, ABHD13, ABHD14A-ACY1, ABHD14B, ABHD15, ABHD16A, ABHD17B, ABHD3, ABHD4, ABHD5, ABI2, ABI3, ABITRAM, ABL1, ABLIM3, ABR, ABTB3, AC001226.1, AC002128.2, AC002310.2,
AC002310.4, AC002368.1, AC003043.1, AC003102.1, AC003982.1, AC003986.2, AC004156.1, AC004160.1, AC004449.1, AC004471.1, AC004528.1, AC004542.1, AC004771.4, AC004803.1, AC004837.3, AC004839.2, AC004895.1, AC004917.1, AC005100.1, AC005225.1, AC005225.3, AC005229.4, AC005261.3, AC005332.4, AC005342.1,
AC005523.1, AC005549.1, AC005609.2, AC005696.1, AC005759.1, AC005785.1, AC005828.4, AC006017.1, AC006055.1, AC006058.3, AC006063.1, AC006111.2, AC006116.10, AC006116.7, AC006262.3, AC006305.1, AC006504.7, AC006538.3, AC006547.2, AC006987.3, AC007014.2, AC007029.1, AC007099.2, AC007228.1, AC007327.2,
AC007405.2, AC007527.1, AC007570.1, AC007663.3, AC007795.1, AC007861.2, AC007950.2, AC007953.1, AC008033.3, AC008060.2, AC008083.4, AC008443.4, AC008567.2, AC008622.2, AC008667.1, AC008731.1, AC008759.2, AC008761.1, AC008805.2, AC008870.1, AC008875.1, AC008897.2, AC009041.1, AC009065.7, AC009088.1,
AC009120.2, AC009133.2, AC009133.4, AC009134.1, AC009137.2, AC009271.1, AC009283.1, AC009305.1, AC009309.1, AC009387.1, AC009403.2, AC009505.1, AC009558.1, AC009652.1, AC009812.1, AC009831.1, AC009955.4, AC009961.1, AC010198.1, AC010201.1, AC010271.2, AC010325.2, AC010468.2, AC010551.1, AC010719.1,
AC010913.1, AC010969.2, AC010997.3, AC011333.1, AC011337.1, AC011465.1, AC011468.5, AC011481.1, AC011491.3, AC011498.6, AC011518.1, AC011731.1, AC011815.1, AC011824.1, AC012409.1, AC012464.3, AC012508.1, AC012508.2, AC012531.1, AC012574.1, AC012615.5, AC012640.1, AC012640.3, AC013394.1, AC013509.1,
AC013726.1, AC015631.1, AC015795.1, AC015849.2, AC015908.2, AC015908.4, AC016027.1, AC016257.1, AC016831.1, AC016907.2, AC018521.7, AC018553.2, AC018653.1, AC019131.1, AC019254.1, AC019294.3, AC020743.2, AC020765.2, AC020909.3, AC020910.5, AC020914.1, AC021016.3, AC021134.1, AC021188.1, AC021242.3,
AC021549.1, AC021613.1, AC021713.1, AC021739.5, AC022098.2, AC022113.1, AC022154.1, AC022167.2, AC022395.1, AC022509.3, AC022509.4, AC022916.1, AC022916.4, AC023078.1, AC023310.4, AC023813.3, AC023830.3, AC024075.1, AC024270.2, AC024559.1, AC024614.1, AC024909.1, AC025176.1, AC025252.1, AC025271.4,
AC025287.2, AC026316.3, AC026368.1, AC026401.1, AC026470.3, AC026471.1, AC026691.1, AC026726.1, AC027451.1, AC027804.1, AC034102.3, AC034187.1, AC034195.1, AC034198.2, AC034245.1, AC040904.1, AC044849.1, AC048341.2, AC051619.8, AC061975.1, AC064852.1, AC068025.1, AC068135.2, AC068205.2, AC068389.1,
AC068790.4, AC068831.6, AC069148.1, AC069213.1, AC069257.1, AC069366.2, AC072039.2, AC073046.1, AC073115.1, AC073316.1, AC073389.1, AC073525.1, AC073575.2, AC073912.1, AC074032.1, AC074044.1, AC074099.1, AC074135.1, AC074237.1, AC078850.2, AC078852.2, AC078909.1, AC078929.1, AC079075.1, AC079174.1,
AC079313.2, AC079336.1, AC079414.1, AC079447.1, AC079610.1, AC079610.2, AC079949.1, AC079949.2, AC080013.5, AC083809.1, AC083843.2, AC083880.1, AC084030.1, AC084125.1, AC084211.1, AC084357.2, AC087045.2, AC087235.2, AC087257.1, AC087276.2, AC087289.2, AC087289.4, AC087388.1, AC087463.1, AC087463.2,
AC087565.1, AC087664.1, AC090099.1, AC090181.2, AC090527.3, AC090617.3, AC090826.2, AC090912.1, AC090922.1, AC091096.1, AC091133.3, AC091152.2, AC091179.1, AC091271.1, AC091493.1, AC091564.5, AC091685.1, AC091769.2, AC092142.2, AC092265.1, AC092468.1, AC092574.2, AC092620.1, AC092634.4, AC092674.1,
AC092807.3, AC092944.1, AC093152.1, AC093248.1, AC093249.2, AC093484.2, AC093503.1, AC093503.2, AC093523.1, AC093689.1, AC093726.1, AC093799.1, AC094104.2, AC096536.2, AC096642.1, AC096996.2, AC097372.1, AC097724.1, AC098484.2, AC098614.1, AC099329.2, AC099518.2, AC099542.1, AC099753.1, AC099786.3,
AC099811.4, AC100778.1, AC100778.3, AC100786.2, AC100807.2, AC102945.1, AC103724.3, AC103726.1, AC103843.1, AC103952.1, AC103996.2, AC104002.2, AC104184.1, AC104237.2, AC104237.3, AC104472.1, AC104534.1, AC104640.1, AC104662.2, AC104664.1, AC104758.4, AC104964.3, AC105020.6, AC105137.2, AC105398.1,
AC105935.2, AC106028.2, AC106037.3, AC106739.1, AC106799.1, AC106864.1, AC106873.1, AC108134.2, AC108142.1, AC108449.3, AC109349.1, AC109495.1, AC110769.2, AC112484.1, AC112721.2, AC114271.1, AC114401.1, AC114803.1, AC114956.1, AC114956.3, AC115618.1, AC115622.1, AC115989.1, AC116158.1, AC117383.1,
AC117460.1, AC118553.1, AC119424.1, AC119427.1, AC119677.1, AC120024.1, AC120053.1, AC120498.8, AC121338.2, AC122138.1, AC123786.1, AC124067.4, AC124283.1, AC125257.2, AC125421.2, AC125603.3, AC127002.2, AC127459.1, AC127496.5, AC128687.2, AC129510.1, AC131212.1, AC132938.1, AC133550.2, AC133552.5,
AC134043.2, AC134349.1, AC134775.1, AC135050.3, AC135178.4, AC136628.4, AC137590.2, AC139149.1, AC139493.2, AC139768.1, AC142472.1, AC145207.7, AC148476.1, AC211476.2, AC233992.3, AC234778.2, AC239727.1, AC242426.2, AC242426.3, AC243585.2, AC243829.1, AC243830.2, AC243967.3, AC244517.11, AC245052.1,
AC246680.1, ACAA1, ACACA, ACADM, ACAT2, ACBD5, ACBD7, ACCS, ACD, ACE, ACIN1, ACKR2, ACO2, ACOT11, ACOT2, ACOT7, ACOT8, ACOX1, ACOX2, ACOX3, ACOXL, ACP2, ACP5, ACSBG1, ACSF2,
ACSL3, ACSL5, ACSL6, ACSM2B, ACTA2, ACTB, ACTG1, ACTG1P25, ACTL6B, ACTMAP, ACTN1, ACTN4, ACTR1A, ACTR1B, ACTR2, ACTR3, ACTR3B, ACTR8, ACVR1, ACVR2A, ACVRL1, ACY1, ACYP1, ACYP2, ADAD2-AS1,
ADAM15, ADAM19-AS1, ADAM23, ADAM24P, ADAM28, ADAM9, ADAMTS10, ADAMTS15, ADAMTS16, ADAMTS17, ADAMTS8, ADAMTS9, ADAMTSL4, ADAP1, ADAP2, ADAR, ADARB1, ADARB2-AS1, ADCK2, ADCY7, ADCYAP1R1, ADD3, ADD3-AS1, ADGB-DT, ADGRA3,
ADGRB1, ADGRB2, ADGRF3, ADGRF5P1, ADGRG1, ADGRL1-AS1, ADGRL2, ADGRL3, ADGRV1, ADH1C, ADH5, ADH5P5, ADH6, ADH7, ADHFE1, ADI1, ADISSP, ADK, ADM, ADNP, ADNP-AS1, ADORA2A, ADPGK, ADPRHL1, ADPRS,
ADRA1D, ADRA2B, ADRM1, ADSL, ADTRP, AF230666.1, AF279873.3, AFAP1, AFAP1L1, AFDN, AFF1, AFF3, AFG1L, AFG2A, AFTPH, AGA, AGAP2, AGBL2, AGBL3, AGBL5, AGBL5-AS1, AGER, AGGF1, AGL, AGO2,
AGO3, AGPAT1, AGPAT2, AGPAT3, AGPAT5, AGPS, AGRN, AGXT, AHCTF1, AHI1, AHNAK2, AHR, AHRR, AHSA1, AIDA, AIF1L, AIFM1, AIFM2, AIG1, AIG1P1, AIM2, AIMP1, AIMP2, AIP, AIRE,
AJUBA, AK3P4, AK5, AK6, AK8, AKAP1, AKAP1-DT, AKAP10, AKAP13, AKAP2, AKAP3, AKAP6, AKAP7, AKAP8, AKAP8L, AKAP9, AKIP1, AKIRIN2, AKNA, AKT1, AKT1S1, AKT2, AKT3, AKTIP, AL008638.1,
AL008638.5, AL008723.1, AL020994.1, AL020996.1, AL021707.4, AL021878.2, AL022157.1, AL023803.3, AL023806.1, AL023881.1, AL031587.4, AL031593.1, AL031665.2, AL031667.3, AL031848.1, AL033528.2, AL049541.1, AL049612.1, AL049836.2, AL049874.3, AL050343.2, AL078590.1, AL078605.1, AL079304.1, AL109976.1,
AL117328.2, AL117332.1, AL121809.2, AL121839.2, AL121885.3, AL121892.1, AL121894.2, AL121999.1, AL132821.1, AL132855.1, AL132857.1, AL133243.3, AL135999.3, AL136099.1, AL136115.1, AL136131.3, AL136181.1, AL136309.4, AL136368.1, AL136376.1, AL136526.1, AL137071.1, AL137798.1, AL137856.1, AL138831.1,
AL138885.2, AL138895.1, AL138918.1, AL139035.1, AL139130.1, AL139246.5, AL157392.3, AL157400.5, AL158151.3, AL158211.3, AL158801.3, AL159153.1, AL160035.1, AL160291.1, AL161431.1, AL161640.1, AL161729.1, AL161756.1, AL161793.1, AL161938.1, AL162274.1, AL162384.1, AL352979.2, AL353152.1, AL353681.1,
AL353708.3, AL353771.1, AL353803.4, AL354733.2, AL354811.1, AL354824.1, AL354892.1, AL354919.2, AL355075.4, AL355297.3, AL355483.1, AL355810.1, AL356108.1, AL356289.1, AL356608.1, AL356859.1, AL357078.1, AL357140.2, AL357314.1, AL357673.2, AL357936.1, AL359317.1, AL359532.1, AL359710.1, AL359715.1,
AL359881.3, AL360295.1, AL365181.1, AL389885.1, AL390195.1, AL390774.2, AL391069.3, AL391422.3, AL392046.1, AL392172.1, AL441943.2, AL442071.1, AL445237.1, AL450322.1, AL450344.3, AL450468.2, AL451069.2, AL451085.1, AL512408.1, AL512770.1, AL513523.4, AL583722.1, AL583856.2, AL589765.2, AL590068.2,
AL590133.1, AL590714.1, AL591848.4, AL592146.1, AL592164.1, AL592166.1, AL592295.4, AL596087.3, AL596094.1, AL604028.1, AL606834.2, AL645941.1, AL662844.4, AL662884.1, AL669970.2, AL672277.1, AL691515.2, AL731533.1, AL731577.1, ALDH18A1, ALDH1A2, ALDH1L1-AS2, ALDH3A2, ALDH3B1, ALDH7A1,
ALDOB, ALG11, ALG12, ALG13, ALG2, ALG3, ALG5, ALG6, ALG8, ALG9, ALKBH1, ALKBH3, ALKBH5, ALKBH8, ALOX12, ALOXE3, ALPP, AMACR, AMBRA1, AMD1, AMFR, AMIGO2, AMN1, AMN1-AS1, AMPD3,
AMZ2, ANAPC10, ANAPC13, ANAPC15, ANAPC2, ANAPC4, ANAPC5, ANAPC7, ANGEL2, ANGPTL4, ANGPTL7, ANGPTL8, ANK1, ANK2, ANKFY1, ANKMY2, ANKRD11, ANKRD12, ANKRD13B, ANKRD13C-DT, ANKRD13D, ANKRD17, ANKRD23, ANKRD27, ANKRD28,
ANKRD29, ANKRD30B, ANKRD33BP1, ANKRD34A, ANKRD36, ANKRD36B, ANKRD37, ANKRD39, ANKRD40, ANKRD42, ANKRD42-DT, ANKRD52, ANKRD53, ANKRD54, ANKRD6, ANKS1B, ANKS6, ANKUB1, ANO10, ANO2, ANO4, ANO8, ANP32A, ANP32B, ANTKMT,
ANTXR2, ANTXRL, ANXA11, ANXA2, ANXA2R, ANXA2R-AS1, ANXA4, ANXA6, AOAH, AOPEP, AP000350.5, AP000553.2, AP000593.3, AP000692.2, AP000777.2, AP000781.1, AP001107.5, AP001160.3, AP001267.2, AP001412.1, AP001628.1, AP001628.2, AP001781.1, AP001970.1, AP001972.4,
AP002336.1, AP002358.1, AP002439.1, AP002840.2, AP003071.1, AP003121.1, AP003419.2, AP003419.3, AP003467.1, AP003472.2, AP003555.1, AP003559.1, AP004609.3, AP005482.2, AP006287.2, AP006748.1, AP1B1, AP1B1P2, AP1G1, AP1M1, AP1M2P1, AP1S2, AP1S3, AP2A1, AP2A2,
AP2B1, AP2M1, AP2S1, AP3D1, AP3M2, AP3S1, AP3S2, AP4B1, AP4E1, AP4M1, AP4S1, AP5M1, AP5S1, AP5Z1, APAF1, APBA1, APBA2, APBA3, APBB2, APBB3, APC, APCS, APEH, APEX1, APEX2,
APH1A, API5, APIP, APLF, APLP2, APOBEC3B, APOBEC3C, APOBEC3D, APOBEC3F, APOBEC3G, APOC1, APOL2, APOLD1, APOO, APOOL, APOOP2, APPBP2, APPL1, APTR, AQP3, AQP4-AS1, AQP5, AQP5-AS1, AQR, ARAP1,
ARCN1, AREL1, ARF3, ARF4, ARF6, ARFGAP2, ARFGEF1, ARFGEF1-DT, ARFGEF2, ARFIP1, ARFRP1, ARGLU1, ARHGAP1, ARHGAP15, ARHGAP18, ARHGAP22, ARHGAP23, ARHGAP25, ARHGAP26, ARHGAP27, ARHGAP29-AS1, ARHGAP32, ARHGAP33, ARHGAP35, ARHGAP39,
ARHGAP4, ARHGAP42, ARHGAP44, ARHGAP5, ARHGAP9, ARHGDIA, ARHGDIG, ARHGEF1, ARHGEF10, ARHGEF11, ARHGEF2, ARHGEF3, ARHGEF37, ARHGEF38-IT1, ARHGEF39, ARHGEF40, ARHGEF6, ARHGEF7, ARID1B, ARID2, ARID4A, ARID4B, ARID5A, ARID5B, ARIH1,
ARL1, ARL14EP, ARL5B, ARL6IP1, ARL6IP4, ARL6IP5, ARMC12, ARMC2, ARMC5, ARMC9, ARMH1, ARMH4, ARNT, ARNT2, ARPC1B, ARPC2, ARPC3, ARPC5L, ARPP19, ARRB1, ARRDC1-AS1, ARRDC3, ARRDC3-AS1, ARSA, ARSI,
ART3, ART4, ART5, ARX, ASAP1, ASB1, ASB16-AS1, ASB2, ASB7, ASCC2, ASCC3, ASF1A, ASF1B, ASH1L, ASIC1, ASIC2, ASPHD2, ASPM, ASPRV1, ASS1P12, ASTE1, ASTN1, ASXL2, ATAD2B, ATAD3A,
ATE1, ATF1, ATF2, ATF3, ATF4, ATF5, ATF6B, ATF7IP, ATF7IP2, ATG10, ATG12, ATG13, ATG2A, ATG2B, ATG3, ATG4A, ATG4B, ATG9B, ATL1, ATL2, ATMIN, ATOH8, ATOSA, ATP10A, ATP11A,
ATP11B, ATP13A1, ATP13A4, ATP1A1, ATP1A1-AS1, ATP1B1, ATP23, ATP2A1, ATP2A1-AS1, ATP2A2, ATP2C1, ATP5F1A, ATP5F1B, ATP5F1E, ATP5IF1, ATP5MC1, ATP5MFP2, ATP5PD, ATP5PF, ATP5PO, ATP6AP1, ATP6AP1-DT, ATP6V0A1, ATP6V0A2, ATP6V0A4,
ATP6V0C, ATP6V0E2, ATP6V0E2-AS1, ATP6V1A, ATP6V1B2, ATP6V1G1, ATP6V1G1P2, ATP6V1G1P4, ATP6V1H, ATP7B, ATP8B2, ATP8B4, ATP9B, ATPAF1, ATPAF2, ATPSCKMT, ATRAID, ATRX, ATXN1, ATXN10, ATXN2, ATXN2L, ATXN3, ATXN7L1, ATXN7L2,
AUNIP, AURKA, AVIL, AXIN2, AXL, B2M, B3GALNT2, B3GALT4, B3GALT5, B3GALT6, B3GALT9, B3GNT2, B3GNT4, B3GNT5, B4GALT2, B4GALT4, B4GALT6, B4GAT1, B4GAT1-DT, B9D2, BABAM1, BACC1, BACE1-AS, BACH2, BAG1,
BAG4, BAG6, BAHCC1, BAIAP3, BAK1, BANCR, BANF1, BANP, BARX2, BASP1, BAX, BAZ1B, BAZ2A, BAZ2B, BAZ2B-AS1, BBC3, BBIP1, BBLN, BBOF1, BBS1, BBS10, BBS4, BBS9, BBX, BCAP29,
BCAR3, BCAS3, BCAS4, BCAT1, BCCIP, BCKDHA, BCKDK, BCL11A, BCL2, BCL2L1, BCL2L11, BCL2L12, BCL2L13, BCL2L14, BCL2L2, BCL3, BCL6B, BCL9, BCL9L, BCLAF1, BCOR, BCR, BDH1, BDNF-AS, BEND3,
BEST4, BET1L, BFAR, BFSP1, BGLAP, BHLHE40, BICD1, BICD1-AS1, BICRA, BICRAL, BID, BIN3, BIRC3, BIRC5, BISPR, BIVM, BKGD, BLM, BLOC1S1, BLOC1S2, BLOC1S6, BLTP2, BLTP3B-DT, BLVRB, BMERB1,
BMI1, BMP7, BMPER, BMS1, BMS1P4, BMS1P4-AGAP5, BNC2, BNIP1, BNIP3, BNIP3P11, BNIP3P25, BNIP3P31, BNIP3P32, BNIP3P36, BNIP3P8, BOLA1, BOLA2P3, BOP1, BORA, BORCS5, BPIFA4P, BPIFB1, BPIFB9P, BPNT2, BPTF,
BRAP, BRCA1, BRD1, BRD2, BRD4, BRD8, BRF1, BRF2, BRICD5, BRIP1, BRIX1, BRME1, BRMS1, BROX, BRPF1, BRPF3, BRSK1, BRWD1, BSCL2, BST2, BTBD10, BTBD2, BTBD9, BTD, BTF3,
BTF3L4, BTG2-DT, BTG3, BTK, BTN3A1, BTNL12P, BTNL2, BTRC, BUD13, BUD13-DT, BUD23, BX323046.1, BZW2, C10orf53, C10orf88B, C11orf58, C11orf68, C11orf96, C12orf43, C12orf60, C14orf119, C14orf180, C14orf93, C15orf61, C16orf95,
C16orf95-DT, C17orf75, C18orf32, C18orf54, C19orf33, C19orf38, C19orf47, C19orf48P, C19orf84, C1D, C1orf105, C1orf122, C1orf174, C1orf21, C1orf21-DT, C1orf53, C1orf54, C1orf56, C1orf74, C1QTNF1, C1QTNF12, C1QTNF9B, C1R, C1RL, C20orf141,
C21orf58, C22orf23, C2CD2, C2CD2L, C2CD3, C2CD4A, C2CD5, C2orf15, C2orf42, C2orf76, C2orf92, C3, C3orf38, C3orf49, C3orf52, C3orf62, C3orf85, C4orf36, C4orf46, C5orf15, C5orf24, C5orf34, C5orf52, C6, C6orf120,
C6orf136, C6orf58, C6orf62, C6orf89, C7orf25, C8B, C8orf44, C9orf163, C9orf43, C9orf72, C9orf85, CA1, CA10, CA12, CA3, CAB39L, CABIN1, CABLES1, CABP4, CACNA1D, CACNA2D1, CACNA2D4, CACNB2, CACNB3, CACNG4,
CACNG6, CACNG7, CACNG8, CAD, CADM1, CADPS2, CAGE1, CALCOCO2, CALCR, CALD1, CALHM2, CALM1, CALM2, CALM3, CALR, CAMK1, CAMK2D, CAMK2N1, CAMKMT, CAMKV, CAMLG, CAMSAP1, CAMTA1, CAMTA1-AS3, CAND1,
CANT1, CANX, CAP1, CAPG, CAPN1, CAPN1-AS1, CAPN10, CAPN13, CAPN2, CAPN7, CAPN8, CAPN9-AS1, CAPNS1P1, CAPRIN1, CAPRIN2, CAPS, CAPS2, CAPZA1, CAPZB, CARD14, CARM1, CARMIL2, CARS1, CARS1-AS1, CARS2,
CASC2, CASC3, CASD1, CASKIN2, CASP2, CASP3, CASP4, CASP7, CASP8, CASP9, CAST, CASTOR3P, CAT, CATSPER1, CATSPER2P1, CATSPER4, CATSPERD, CATSPERG, CAV1, CAVIN3, CBFA2T2, CBFA2T3, CBFB, CBLL1, CBLN3,
CBR3-AS1, CBX3, CBX5, CBX7, CBY1, CC2D2A, CCAR1, CCAR2, CCBE1, CCDC102B, CCDC12, CCDC121, CCDC124, CCDC136, CCDC137, CCDC14, CCDC142, CCDC148, CCDC157, CCDC158, CCDC163, CCDC166, CCDC174, CCDC183-AS1, CCDC194,
CCDC28B, CCDC32, CCDC43, CCDC47, CCDC57, CCDC59, CCDC69, CCDC7, CCDC70, CCDC71, CCDC71L, CCDC77, CCDC82, CCDC86, CCDC88A, CCDC88C, CCDC88C-DT, CCDC90B, CCDC92B, CCDC93, CCDC97, CCDC9B, CCDST, CCER2, CCHCR1,
CCKBR, CCL24, CCL3L3, CCN1, CCNB1, CCND1, CCND3, CCNDBP1, CCNG2, CCNH, CCNJL, CCNK, CCNL1, CCNL2, CCNT1, CCNT2, CCR5, CCSAP, CCSER1, CCSER2, CCT2, CCT3, CCT4, CCT5, CCT6A,
CCT6B, CCT6P1, CCT6P2, CCT7, CD109, CD109-AS1, CD151, CD163L1, CD1C, CD1E, CD200R1L, CD209, CD226, CD24, CD248, CD27-AS1, CD274, CD276, CD28, CD2BP2, CD33, CD37, CD3D, CD3G, CD44,
CD46, CD53, CD59, CD63, CD68, CD72, CD86, CDC14A, CDC14B, CDC23, CDC25A, CDC25C, CDC27, CDC42BPA, CDC42EP3, CDC42SE1, CDC42SE2, CDC45, CDC50A, CDC73, CDCA3, CDH1, CDH11, CDH18, CDH23,
CDH8, CDH8-AS1, CDHR2, CDHR3, CDIN1, CDIP1, CDK12, CDK13, CDK15, CDK17, CDK18, CDK19, CDK2AP1, CDK5, CDK5RAP1, CDK5RAP2, CDK5RAP3, CDK6, CDK8, CDK9, CDKL1, CDKL3, CDKL4, CDKN1B, CDKN2AIP,
CDKN2C, CDKN2D, CDR2, CDRT4, CDS2, CEACAM1, CEACAM21, CEACAM7, CEBPA, CEBPA-DT, CEBPB-AS1, CEBPZOS, CELA3B, CELF1, CELF3, CELF4, CEMIP, CENPBD1P, CENPH, CENPK, CENPM, CENPO, CENPT, CENPU, CENPV,
CEP104, CEP135, CEP15, CEP170, CEP19, CEP192, CEP20, CEP295, CEP57, CEP70, CEP85, CEP85L, CEP89, CEP95, CEP97, CEPT1, CERK, CERS2, CERS3, CES1, CES2, CETN2, CETN3, CETN3-AS1, CETP,
CFAP119, CFAP144, CFAP161, CFAP20, CFAP298, CFAP298-TCP10L, CFAP410, CFAP418, CFAP44, CFAP46, CFAP52, CFAP57, CFAP61, CFAP73, CFAP96, CFAP97D2, CFDP1, CFL1, CFL1P8, CFL2, CFLAR, CGB7, CGGBP1, CHADL, CHCHD2P5,
CHCHD4, CHCHD5, CHCHD7, CHD1, CHD1L, CHD2, CHD3, CHD6, CHD8, CHD9, CHDH, CHEK1, CHFR, CHGB, CHI3L2, CHIAP2, CHIC2, CHKA, CHKB, CHKB-CPT1B, CHL1, CHM, CHML, CHMP1A, CHMP3,
CHMP3-AS1, CHMP4A, CHN1, CHODL, CHPF, CHRAC1, CHRM5, CHRNA1, CHRNB4, CHST10, CHST13, CHTOP, CHUK, CIAPIN1, CIART, CIBAR1, CIBAR1-DT, CIBAR2, CIDEB, CIITA, CILP, CIMAP2, CIMIP1, CIMIP2C, CIMIP5,
CINP, CIP2A, CIPC, CIRBP, CISD2, CISD3, CISH, CITED4, CIZ1, CKAP2, CKAP2-DT, CKAP2L, CKAP4, CKB, CKLF, CKLF-CMTM1, CKMT2-AS1, CKS1B, CLASP2, CLASRP, CLCF1, CLCN2, CLCN6, CLDN12, CLDN14,
CLDN2, CLDN20, CLEC16A, CLEC20A, CLEC2D, CLEC2L, CLEC4GP1, CLHC1, CLIC1, CLIP1, CLIP4, CLK1, CLK2, CLK3, CLK4, CLMN, CLMP, CLN3, CLN5, CLN6, CLNS1A, CLOCK, CLP1, CLPB, CLPTM1,
CLPTM1L, CLPX, CLSPN, CLSTN3, CLTC, CLTCL1, CLUH, CLUL1, CLVS1, CMBL, CMC1, CMC2, CMC4, CMIP, CMPK1, CMPK2, CMTM4, CMTM7, CMTM8, CMTR1, CNBD2, CNBP, CNDP2, CNGB1, CNIH1,
CNIH3, CNIH3-AS2, CNNM2, CNNM3, CNOT1, CNOT12, CNOT2, CNOT3, CNOT4, CNOT7, CNOT8, CNPPD1, CNPY2, CNPY4, CNR1, CNRIP1, CNTD1, CNTF, CNTN5, CNTN6, CNTNAP2, CNTNAP4, COA1, COA4, COA5,
COA6, COA6-AS1, COA7, COG1, COG2, COG4, COG7, COG8, COIL, COL11A1, COL12A1, COL14A1, COL16A1, COL18A1, COL19A1, COL1A1, COL1A2, COL21A1, COL2A1, COL4A1, COL5A1, COL6A4P1, COL7A1, COL9A2, COL9A3,
COLGALT1, COLGALT2, COMMD1, COMMD10, COMMD2, COMMD9, COMT, COP1, COPA, COPB2, COPB2-DT, COPG1, COPRS, COPS2, COPS3, COPS4, COPS5, COPS6, COPS7A, COPS8, COPS8-DT, COPS9, COPZ1, COPZ2, COQ2,
COQ4, COQ5, COQ6, COQ7-DT, COQ8A, COQ8B, COQ9, CORIN-AS1, CORO1A, CORO1C, CORO2A, CORO7, CORO7-PAM16, COSMOC, COX14, COX15, COX19, COX20, COX4I1, COX5A, COX5BP2, COX7C, COX8A, COXFA4, CPAMD8,
CPEB4, CPED1, CPLX1, CPLX2, CPM, CPNE1, CPNE3, CPNE8, CPSF2, CPSF6, CPSF7, CPT1A, CPT1B, CR2, CRACD, CRACDL, CRADD, CRAMP1, CRAT, CRCP, CREB3L2, CREB3L4, CREB5, CREBBP, CREBZF,
CRELD1, CRELD2, CREM, CRHR1, CRIP1, CRIP2, CRK, CRKL, CRLF3, CRLS1, CROCCP2, CROCCP3, CROT, CRTAC1, CRTC3, CRTC3-AS1, CRY2, CRYBG1, CRYL1, CRYZ, CSDE1, CSE1L-DT, CSF1, CSF2RA, CSF3R,
CSGALNACT1, CSGALNACT2, CSGALNACT2-DT, CSMD2-AS1, CSNK1A1, CSNK1A1P1, CSNK1D, CSNK1E, CSNK1G3, CSNK2A1, CSNK2B, CSPP1, CSRP1, CSRP1-AS1, CST13P, CST5, CST9LP2, CSTB, CSTF1, CSTF2T, CSTF3, CSTF3-DT, CSTPP1, CT62, CT69,
CT75, CTAGE1, CTBP1, CTC1, CTCF, CTDNEP1, CTDSP1, CTDSP2, CTDSPL2, CTF2P, CTH, CTHRC1, CTIF, CTNNA1, CTNNA2, CTNNAL1, CTNNB1, CTNNBL1, CTNND1, CTNS, CTPS2, CTR9, CTRL, CTSA, CTSB,
CTSE, CTSL3P, CTSV, CTTN, CTTNBP2, CTXN2, CUEDC1, CUL1, CUL9, CUTC, CUX1, CWC15, CWC22, CWC27, CX3CR1, CXCL16, CXCL5, CXCR2, CXCR6, CXXC1, CXXC5, CYB561A3, CYB5B, CYB5D2, CYB5R3,
CYB5R5, CYBC1, CYC1, CYFIP1, CYLD, CYP11A1, CYP19A1, CYP1B1, CYP1B1-AS1, CYP24A1, CYP39A1, CYP3A7, CYP3A7-CYP3A51P, CYP4B1, CYP4F11, CYP4F8, CYP4X1, CYP51A1, CYP51A1-AS1, CYREN, CYRIA, CYTH1, D2HGDH, DAAM1, DAB2IP,
DACT1, DAG1, DAGLA, DAGLB, DALRD3, DANCR, DAOA, DAP3, DAPK1, DARS1-AS1, DARS2, DAXX, DAZAP1, DAZAP2, DBF4, DBI, DBN1, DBP, DBT, DCAF10, DCAF11, DCAF12, DCAF17, DCAF4, DCAF6,
DCAF8, DCAKD, DCBLD2, DCDC2C, DCHS2, DCK, DCLRE1A, DCN, DCP1A, DCP1B, DCP2, DCPS, DCT, DCTD, DCTN1, DCTN2, DCTN3, DCTN4, DCUN1D1, DCUN1D2, DCUN1D5, DCXR, DCXR-DT, DDA1, DDAH1,
DDB1, DDB2, DDC, DDC-AS1, DDHD1, DDHD2, DDI2, DDIT4, DDOST, DDR1, DDX1, DDX10, DDX11, DDX17, DDX19A, DDX20, DDX21, DDX23, DDX24, DDX25, DDX27, DDX39A, DDX39B, DDX39B-AS1, DDX3X,
DDX42, DDX46, DDX49, DDX5, DDX54, DDX56, DDX59, DDX6, DDX60, DDX60L, DEAF1, DECR1, DEDD, DEFA5, DEFB116, DEFB121, DEFB122, DEFB136, DEGS1, DEK, DEMA1, DENND10, DENND11, DENND1B, DENND2B,
DENND2D, DENND3, DENND4A, DENND4C, DENND5B, DENND5B-AS1, DENND6A, DEPDC1-AS1, DEPDC1B, DEPDC4, DEPTOR, DESI1, DET1, DEUP1, DFFB, DGAT2, DGCR6L, DGCR8, DGKA, DGKB, DGKD, DGKH, DGKQ, DGKZ, DGLUCY,
DGUOK, DHCR24, DHFR2, DHRS11, DHRS12, DHRS13, DHRS7, DHX15, DHX29, DHX30, DHX35, DHX38, DHX8, DIABLO, DICER1, DICER1-AS1, DIDO1, DIP2A, DIPK1B, DIS3L, DIS3L-AS1, DISC1, DISP2, DKFZP434A062, DKK1,
DLAT, DLC1, DLD, DLEC1, DLEU2, DLG1, DLG1-AS1, DLG2, DLG4, DLGAP2, DLGAP4, DLGAP4-AS1, DLX2-DT, DLX4, DMAC2, DMAC2L, DMRT1, DMRT2, DMRTA2, DMTF1, DMTF1-AS1, DMTN, DMXL1, DNAAF1, DNAAF19,
DNAAF5, DNAH10, DNAH11, DNAH3, DNAH7, DNAH9, DNAJA2, DNAJA2-DT, DNAJB12, DNAJB4, DNAJB7, DNAJB9, DNAJC10, DNAJC11, DNAJC13, DNAJC16, DNAJC17, DNAJC18, DNAJC19, DNAJC2, DNAJC21, DNAJC22, DNAJC25, DNAJC25-GNG10, DNAJC30,
DNAJC4, DNAJC6, DNAJC7, DNAJC8, DNAJC9-AS1, DNAL1, DNAL4, DNASE1L3, DNASE2, DNHD1, DNM1, DNM2, DNMT3A, DNPEP, DNPH1, DNTT, DNTTIP2, DOC2A, DOCK1, DOCK10, DOCK2, DOCK6, DOCK7, DOCK7-DT, DOCK8,
DOHH, DOK1, DOK2, DOLPP1, DOP1A, DOP1B, DPAGT1, DPCD, DPEP1, DPEP2, DPF1, DPF2, DPF3, DPH6-DT, DPH7, DPM1, DPP4, DPP7, DPPA4, DPY19L2P3, DPY19L3, DPY19L4, DPYS, DQX1, DRAM1,
DRAM2, DRAP1, DRC10, DRC4, DRC8, DRC9, DRD2, DRD5, DRG2, DSC2, DSCC1, DSE, DSG1-AS1, DSG2, DSP, DTL, DTNA-AS1, DTWD1, DTX3, DTYMK, DUOX1, DUOX2, DUS1L, DUS2, DUS4L,
DUSP10, DUSP12, DUSP22, DUSP4, DUSP6, DUT, DUX4, DUX4L26, DUX4L34, DVL2, DVL3, DYM, DYNC1H1, DYNC1LI1, DYNC1LI2-DT, DYNC2I2, DYNLT2, DYNLT3, DYNLT4, DYRK1A, DYRK2, DYRK4, DZIP1, DZIP1L, DZIP3,
E2F3, E2F8, E4F1, EAF1, EAPP, EARS2, EBF1, EBF4, EBI3, EBNA1BP2, EBPL, ECE1-AS1, ECE2, ECEL1, ECH1, ECHDC2, ECI2-DT, ECSIT, EDC3, EDDM3B, EDEM3, EDRF1-AS1, EED, EEF1A1, EEF1A1P23,
EEF1A1P45, EEF1AKMT1, EEF1AKMT2, EEF1AKMT3, EEF1B2, EEF1D, EEF1E1, EEF1G, EEF1GP8, EEIG1, EFCAB10, EFCAB12, EFCAB5, EFCAB7, EFHB, EFHC1, EFNA1, EFNA4, EFNA4-EFNA3, EFNA5, EFTUD2, EGF, EGR1, EGR2, EHBP1,
EHBP1L1, EHD1, EHD2, EHHADH, EHMT1, EHMT2, EI24P6, EID2B, EIF1AD, EIF1B, EIF2AK1, EIF2AK3, EIF2AK4, EIF2B1, EIF2B3, EIF2B4, EIF2B5, EIF2D, EIF2S2, EIF3A, EIF3B, EIF3D, EIF3E, EIF3F, EIF3H,
EIF3J, EIF3J-DT, EIF3L, EIF3M, EIF4A1, EIF4A2, EIF4A3, EIF4B, EIF4E, EIF4E2, EIF4E3, EIF4EBP3, EIF4ENIF1, EIF4G1, EIF4G2, EIF4G3, EIF4H, EIF5, EIF5A, EIF5A2, EIPR1, ELAC2, ELAPOR1, ELAPOR2, ELAVL1,
ELAVL2, ELF1, ELF2, ELFN2, ELK1, ELK4, ELL, ELL3, ELMO1, ELMOD1, ELOB, ELOVL1, ELP1, ELP4, ELP5, ELSPBP1, EMC1, EMC1-AS1, EMC4, EMC6, EMC7, EMC8, EMCN, EME1, EME2,
EMG1, EMG1-1, EMILIN2, EMILIN3, EML1, EML2, EML3, EML5, EML6, EMP1, EMSY, EMSY-DT, ENAH, ENDOV, ENGASE, ENKD1, ENKUR, ENO1, ENO1-AS1, ENO3, ENOPH1, ENOSF1, ENPP2, ENPP3, ENSA,
ENSG00000112541, ENSG00000115239, ENSG00000120341, ENSG00000120709, ENSG00000124224, ENSG00000128438, ENSG00000133961, ENSG00000139323, ENSG00000145391, ENSG00000145979, ENSG00000149557, ENSG00000151067, ENSG00000151327, ENSG00000156273, ENSG00000163156, ENSG00000163602, ENSG00000166848, ENSG00000166984, ENSG00000167774, ENSG00000168852, ENSG00000169075, ENSG00000171714, ENSG00000174408, ENSG00000174912, ENSG00000175170,
ENSG00000176700, ENSG00000176933, ENSG00000177337, ENSG00000177738, ENSG00000177822, ENSG00000180172, ENSG00000180385, ENSG00000181135, ENSG00000181222, ENSG00000182921, ENSG00000183308, ENSG00000183586, ENSG00000184012, ENSG00000184068, ENSG00000184220, ENSG00000185087, ENSG00000186184, ENSG00000186301, ENSG00000187172, ENSG00000187653, ENSG00000188002, ENSG00000188223, ENSG00000196242, ENSG00000196295, ENSG00000196593,
ENSG00000196605, ENSG00000196741, ENSG00000196826, ENSG00000197099, ENSG00000197182, ENSG00000197536, ENSG00000197912, ENSG00000197943, ENSG00000198211, ENSG00000198948, ENSG00000200084, ENSG00000201628, ENSG00000203397, ENSG00000203441, ENSG00000203546, ENSG00000203706, ENSG00000203761, ENSG00000204003, ENSG00000204685, ENSG00000204933, ENSG00000205056, ENSG00000205622, ENSG00000205794, ENSG00000212127, ENSG00000212528

Factor: INO80 (INO80 complex ATPase subunit)
